GO term: retina homeostasis
Species: Danio rerio
Database: Gene Ontology annotations
Description: A tissue homeostatic process involved in the maintenance of an internal equilibrium within the retina of the eye, including control of cellular proliferation and death and control of metabolic function.
Identifier: GO:0001895
Parent terms: is a tissue homeostasis
Child terms with annotated genes: photoreceptor cell maintenance (32)
Aspect: biological process
Evidence codes: IGI genetic interaction; IMP mutant phenotype; ISS sequence or structural similarity

Genes annotated directly (14):
- fzd4 (frizzled class receptor 4): acts upstream of or within, IMP PMID:31566834
- rpgra (retinitis pigmentosa GTPase regulator a): acts upstream of or within, IMP PMID:41288322
- pikfyve (phosphoinositide kinase, FYVE finger containing): acts upstream of or within, IMP PMID:41643834
- eys (EGF-like photoreceptor maintenance factor): acts upstream of or within, IMP PMID:34502064
- mcoln1b (mucolipin TRP cation channel 1b): acts upstream of or within, IGI with ZFIN:ZDB-GENO-180409-5 PMID:28449103
- nrf1 (nuclear respiratory factor 1): acts upstream of or within, IMP PMID:9778497
- flrt2 (fibronectin leucine rich transmembrane protein 2): acts upstream of or within, IMP PMID:37259881
- cfap20 (cilia and flagella associated protein 20): acts upstream of or within, IMP PMID:36329026
- poc1b (POC1 centriolar protein B): involved in, ISS
- mcoln1a (mucolipin TRP cation channel 1a): acts upstream of or within, IGI with ZFIN:ZDB-GENO-180409-5 PMID:28449103
- cntnap5a (contactin associated protein family member 5a): acts upstream of or within, IGI with ZFIN:ZDB-MRPHLNO-250415-1, ZFIN:ZDB-MRPHLNO-250415-2 PMID:39637236
- gdf6a (growth differentiation factor 6a): acts upstream of or within, IMP PMID:23307924
- rpgrip1 (RPGR interacting protein 1): acts upstream of or within, IMP PMID:34209942
- park7 (parkinson protein 7): acts upstream of or within, IMP PMID:34942966

Further genes annotated to more specific terms (30):
bbs12, bbs2, cep290, dctn2, dram2a, dram2b, emc3, ift122, ift172, ift38, ift57, ift74, ift88, kif3a, lca5, napbb, nr2e3, nxnl1, pafah1b1b, pomt2, rp1l1a, rp1l1b, rp2, shha, spata7,
stra6l, syne2a, tmem216, ush2a, usp45
